Organism: Homo sapiens
Source: Harmonizome dataset GO Biological Process Annotations 2015
Set type: biological process

Genes (9):
CXCL13, FARP2, FBLIM1, KIF14, PIEZO1, PLEK, PTGER4, SELP, SRC

Set: regulation of integrin activation
Any process that modulates the frequency, rate, or extent of integrin activation. (Gene Ontology, GO_0033623)
Link: http://amigo.geneontology.org/amigo/term/GO:0033623
